TSC22D3 (Homo sapiens): relations recorded in MSigDB transcription factor motif sets

TSC22D3 has its expression controlled by AR; ATF1; ATF2; ATF4; ATP12A; CBFA2T2; CBFA2T3; CEBPA; CREB1; E4F1; ETS1; ETS2; FOXA1; FOXF2; FOXN1; FOXO1; FOXO4; GATA1; GTF2A1; GTF2A2; HLF; KAT2B; LEF1; MAZ; MYOD1.
TSC22D3 has its expression controlled by NFIL3; NR3C1 [PMID 25136773]; PAX4; PCBP1; PGR; POU2F1; REPIN1; RUNX1; RUNX2; SOX5; SOX9; SP1; SRY; TCF3; TFCP2; VDR; VSX1; ZBTB18.